# lung alveolus development

Organism: Sus scrofa
Source: Gene Ontology annotations
Aspect: biological process
Evidence codes: IEA electronic annotation; ISS sequence or structural similarity

The process whose specific outcome is the progression of the alveolus over time, from its formation to the mature structure. The alveolus is a sac for holding air in the lungs; formed by the terminal dilation of air passageways.

Genes annotated directly (2):
- SFTPD (surfactant protein D): involved in, IEA; ISS
- TCF21 (transcription factor 21): involved in, ISS

Genes annotated directly: involved in, IEA (4):
- PKDCC (protein kinase domain containing, cytoplasmic)
- FBN1 (fibrillin 1)
- STRA6 (signaling receptor and transporter of retinol STRA6)
- ERRFI1 (ERBB receptor feedback inhibitor 1)

Further genes annotated to more specific terms (1):
- FGF10 (fibroblast growth factor 10)

Identifier: GO:0048286
Synonyms: alveolarization; alveologenesis
Parent terms: is a animal gross anatomical part developmental process; part of lung development
Child terms with annotated genes: lung saccule development (2)
